Organism: Candida parapsilosis CDC317
Source: Gene Ontology annotations
Aspect: molecular function
Evidence codes: IEA electronic annotation

Genes annotated directly (1):
- CPAR2_210240: enables, IEA

GO term: acireductone synthase activity
Catalysis of the reactions:5-methylsulfanyl-2,3-dioxopentyl phosphate + H2O = 1,2-dihydroxy-5-(methylsulfanyl)pent-1-en-3-one + phosphate.
Identifier: GO:0043874
Parent terms: is a phosphatase activity
